hydroxyacylglutathione hydrolase activity (GO:0004416)
Homo sapiens, miEAA, GO Annotations indirect mature

microRNAs (3):
- hsa-miR-26b-5p
- hsa-miR-30d-5p
- hsa-miR-92b-3p
